GO0048485 sympathetic nervous system development
Homo sapiens, miEAA, miRWalk GO mature

microRNAs (33):
- hsa-let-7e-5p
- hsa-miR-1-3p
- hsa-miR-10b-5p
- hsa-miR-122-5p
- hsa-miR-124-3p
- hsa-miR-128-3p
- hsa-miR-129-2-3p
- hsa-miR-129-5p
- hsa-miR-132-3p
- hsa-miR-138-5p
- hsa-miR-148b-3p
- hsa-miR-151a-5p
- hsa-miR-17-5p
- hsa-miR-181a-5p
- hsa-miR-191-5p
- hsa-miR-193b-3p
- hsa-miR-203a-3p
- hsa-miR-204-5p
- hsa-miR-20a-3p
- hsa-miR-21-5p
- hsa-miR-215-5p
- hsa-miR-26b-5p
- hsa-miR-302b-3p
- hsa-miR-30a-5p
- hsa-miR-30b-5p
- hsa-miR-30c-5p
- hsa-miR-335-5p
- hsa-miR-339-5p
- hsa-miR-340-5p
- hsa-miR-370-3p
- hsa-miR-7-5p
- hsa-miR-92a-3p
- hsa-miR-98-5p
